Organism: Bos taurus
Source: Gene Ontology annotations
Aspect: biological process
Evidence codes: IBA biological aspect of ancestor; IEA electronic annotation; ISS sequence or structural similarity

Genes annotated directly (9):
- AFG2B (AFG2 AAA ATPase homolog B): involved in, ISS; IEA
- ZNF622 (zinc finger protein 622): involved in, IBA; IEA
- RPF2 (ribosome production factor 2 homolog): involved in, ISS
- PAK1IP1 (PAK1 interacting protein 1): involved in, IEA; ISS
- TMA16 (translation machinery associated 16 homolog): involved in, ISS
- SDAD1 (SDA1 domain containing 1): involved in, IEA; IBA
- RRS1 (ribosome biogenesis regulator 1 homolog): involved in, IBA; IEA
- CINP (cyclin dependent kinase 2 interacting protein): involved in, ISS
- WDR74 (WD repeat domain 74): involved in, IEA; ISS; IBA

Genes annotated directly: involved in, IBA (12):
NOP16 E1BCL3 LOC781576 RSL24D1 RPL35A NOC2L NPM1 SURF6 EBNA1BP2 RPL14 MRTO4 E1BHM9

Genes annotated directly: involved in, IEA (10):
- AIRIM (AFG2 interacting ribosome maturation factor)
- BOP1
- EIF6 (eukaryotic translation initiation factor 6)
- GTPBP4 (GTP binding protein 4)
- HEATR3 (HEAT repeat containing 3)
- LTO1 (LTO1 maturation factor of ABCE1)
- MALSU1
- NOP2 (NOP2 nucleolar protein)
- PES1
- WDR12 (WD repeat domain 12)

Further genes annotated to more specific terms (41):
- A0A3Q1LKR0
- A0A3Q1LP69
- A0AAA9TSS4
- BRIX1 (biogenesis of ribosomes BRX1)
- DDX18 (DEAD-box helicase 18)
- DDX54 (DEAD-box helicase 54)
- DDX55 (DEAD-box helicase 55)
- DHX30 (DExH-box helicase 30)
- E1BFM3
- E1BFX3
- F1N7A3
- FASTKD2 (FAST kinase domains 2)
- FTSJ3 (FtsJ RNA 2'-O-methyltransferase 3)
- G3MYE2
- G3N1F5
- GTPBP10 (GTP binding protein 10)
- MAK16 (MAK16 homolog)
- MDN1 (midasin AAA ATPase 1)
- MRM2 (mitochondrial rRNA methyltransferase 2)
- MTERF4 (mitochondrial transcription termination factor 4)
- MTG1 (mitochondrial ribosome associated GTPase 1)
- MTG2 (mitochondrial ribosome associated GTPase 2)
- NDUFAB1 (NADH:ubiquinone oxidoreductase subunit AB1)
- NOL9 (nucleolar protein 9)
- NOP53 (NOP53 ribosome biogenesis factor)
- NSA2 (NSA2 ribosome biogenesis factor)
- NSUN4 (NOP2/Sun RNA methyltransferase 4)
- RBM34 (RNA binding motif protein 34)
- RPF1 (ribosome production factor 1 homolog)
- RPL10L (ribosomal protein L10 like)
- RPL35 (ribosomal protein L35)
- RPL37 (ribosomal protein L37)
- RPL5 (ribosomal protein L5)
- RPL7 (ribosomal protein L7)
- RPL7A (ribosomal protein L7a)
- RRP15 (ribosomal RNA processing 15 homolog)
- TRMT112 (tRNA methyltransferase activator subunit 11-2)
- TSR2 (TSR2 ribosome maturation factor)
- TUFM (Tu translation elongation factor, mitochondrial)
- URB1 (URB1 ribosome biogenesis homolog)
- ZNHIT3 (zinc finger HIT-type containing 3)

GO term: ribosomal large subunit biogenesis
A cellular process that results in the biosynthesis of constituent macromolecules, assembly, and arrangement of constituent parts of a large ribosomal subunit; includes transport to the sites of protein synthesis.
Identifier: GO:0042273
Synonyms: ribosomal large subunit biogenesis and assembly
Parent terms: is a ribonucleoprotein complex biogenesis; part of ribosome biogenesis
Child terms with annotated genes: ribosomal large subunit assembly (25); maturation of LSU-rRNA (30)
